Organism: Homo sapiens
Source: Human Phenotype Ontology gene annotations

Genes with this phenotype in their diseases (224):
- ABL1: congenital heart defects and skeletal malformations syndrome (OMIM:617602)
- ACTG2: Familial visceral myopathy (ORPHA:2604, occasional)
- ACTL6B: intellectual developmental disorder with severe speech and ambulation defects (OMIM:618470, 4/10)
- ADAMTS3: Hennekam syndrome (ORPHA:2136, frequent)
- AHDC1: AHDC1-related intellectual disability - obstructive sleep apnea - mild dysmorphism syndrome (OMIM:615829, 21/35)
- AIP: Acromegaly (ORPHA:963, very frequent)
- ALDH18A1: Autosomal dominant cutis laxa (ORPHA:90348, occasional); cutis laxa, autosomal dominant 3 (OMIM:616603, 8/8)
- ALPK3 (alpha kinase 3): cardiomyopathy, familial hypertrophic 27 (OMIM:618052, 1/1)
- AMMECR1: midface hypoplasia, hearing impairment, elliptocytosis, and nephrocalcinosis (OMIM:300990)
- AMOTL1: craniofaciocardiohepatic syndrome (OMIM:621192, 1/1)
- ANKH (ANKH inorganic pyrophosphate transport regulator): craniometaphyseal dysplasia, autosomal dominant (OMIM:123000, 1/1)
- ANTXR1: GAPO syndrome (OMIM:230740, 4/4); GAPO syndrome (ORPHA:2067, very frequent)
- B3GAT3 (beta-1,3-glucuronyltransferase 3): Larsen-like syndrome, B3GAT3 type (OMIM:245600, 3/5)
- B4GALT7: Ehlers-Danlos syndrome, spondylodysplastic type, 1 (OMIM:130070, 29/32)
- BAZ1B: Williams syndrome (ORPHA:904, very frequent)
- BMP1: osteogenesis imperfecta type 13 (OMIM:614856, 1/2)
- BMP2: short stature, facial dysmorphism, and skeletal anomalies with or without cardiac anomalies 1 (OMIM:617877, 8/12)
- BRAF: Noonan syndrome 1 (OMIM:163950, 34/107)
- BUD13: achalasia-progeroid syndrome (OMIM:621123, 5/5)
- BUD23: Williams syndrome (ORPHA:904, very frequent)
- CAMTA1: cerebellar dysfunction with variable cognitive and behavioral abnormalities (OMIM:614756, 12/13)
- CASK: X-linked intellectual disability, Najm type (ORPHA:163937, frequent)
- CBL: CBL-related disorder (OMIM:613563, 2/3)
- CCBE1: Hennekam syndrome (ORPHA:2136, frequent); Hennekam lymphangiectasia-lymphedema syndrome 1 (OMIM:235510)
- CCDC22: Ritscher-Schinzel syndrome 2 (OMIM:300963, 2/2)
- CCDC8 (coiled-coil domain containing 8 subunit of 3M complex): 3M syndrome (ORPHA:2616, very frequent)
- CCNQ (cyclin Q): syndactyly-telecanthus-anogenital and renal malformations syndrome (OMIM:300707)
- CDC42BPB: Chilton-Okur-Chung neurodevelopmental syndrome (OMIM:619841, 1/14)
- CDH11: Elsahy-Waters syndrome (OMIM:211380, 1/2)
- CDH2: agenesis of corpus callosum, cardiac, ocular, and genital syndrome (OMIM:618929, 2/9)
- CDKL5: developmental and epileptic encephalopathy, 2 (OMIM:300672); CDKL5-deficiency disorder (ORPHA:505652, frequent)
- CHD8: intellectual developmental disorder with autism and macrocephaly (OMIM:615032, 4/4)
- CHST14: Ehlers-Danlos syndrome, musculocontractural type 1 (OMIM:601776)
- CHST3: spondyloepiphyseal dysplasia with congenital joint dislocations (OMIM:143095, frequent); CHST3-related skeletal dysplasia (ORPHA:263463, frequent); Larsen-like syndrome, B3GAT3 type (OMIM:245600, 3/5)
- CITED2: Tetralogy of Fallot (ORPHA:3303, very frequent)
- CKAP2L: Filippi syndrome (ORPHA:3255, frequent); Filippi syndrome (OMIM:272440)
- CLIP2: Williams syndrome (ORPHA:904, very frequent)
- CNTNAP2: cortical dysplasia-focal epilepsy syndrome (OMIM:610042, 1/43)
- COLEC11: 3MC syndrome 2 (OMIM:265050)
- CUL7: 3M syndrome (ORPHA:2616, very frequent)
- CUX1: global developmental delay with or without impaired intellectual development (OMIM:618330, 1/9)
- DLK1: Kagami-Ogata syndrome due to maternal 14q32.2 microdeletion (ORPHA:254528, occasional)
- DLL3 (delta like canonical Notch ligand 3): Autosomal recessive spondylocostal dysostosis (ORPHA:2311, occasional)
- DMRT2: spondylocostal dysostosis 7 (OMIM:621523, 1/1)
- DNAJC30: Williams syndrome (ORPHA:904, very frequent)
- DNMT3A: Heyn-Sproul-Jackson syndrome (OMIM:618724)
- DPH5: neurodevelopmental disorder with short stature, prominent forehead, and feeding difficulties (OMIM:620070, 3/5)
- DPP9 (dipeptidyl peptidase 9): hatipoglu immunodeficiency syndrome (OMIM:620331, 1/4)
- EBF3: hypotonia, ataxia, and delayed development syndrome (OMIM:617330, 2/8); Distal deletion 10q syndrome (ORPHA:96148, very rare)
- EED (embryonic ectoderm development): Cohen-Gibson syndrome (OMIM:617561)
- EIF4H (eukaryotic translation initiation factor 4H): Williams syndrome (ORPHA:904, very frequent)
- ELN: Williams syndrome (ORPHA:904, very frequent); Autosomal dominant cutis laxa (ORPHA:90348, occasional)
- EMC10: neurodevelopmental disorder with dysmorphic facies and variable seizures (OMIM:619264, 2/2)
- ESAM: neurodevelopmental disorder with intracranial hemorrhage, seizures, and spasticity (OMIM:620371, 1/1)
- EZH2: Weaver syndrome (ORPHA:3447, very frequent)
- FAT4: Hennekam syndrome (ORPHA:2136, frequent)
- FBLN5: Autosomal dominant cutis laxa (ORPHA:90348, occasional)
- FBN1: progeroid and marfanoid aspect-lipodystrophy syndrome (OMIM:616914, 1/1)
- FBXO11: intellectual developmental disorder with dysmorphic facies and behavioral abnormalities (OMIM:618089, 1/20)
- FGD1: Aarskog-Scott syndrome (ORPHA:915, frequent)
- FGFR2: LADD syndrome 1 (OMIM:149730); Apert syndrome (ORPHA:87, very frequent); Apert syndrome (OMIM:101200)
- FGFR3: Non-syndromic bicoronal craniosynostosis (ORPHA:35099, very frequent)
- FKBP6: Williams syndrome (ORPHA:904, very frequent)
- FLCN: Potocki-Lupski syndrome (OMIM:610883)
- FLNA: Otopalatodigital syndrome type 2 (ORPHA:90652, very frequent)
- FLT4: Tetralogy of Fallot (ORPHA:3303, very frequent)
- FUT8: congenital disorder of glycosylation with defective fucosylation 1 (OMIM:618005, 1/3)
- GATA4: tetralogy of fallot (OMIM:187500); Tetralogy of Fallot (ORPHA:3303, very frequent)
- GATA5: Tetralogy of Fallot (ORPHA:3303, very frequent)
- GATA6: tetralogy of fallot (OMIM:187500); Tetralogy of Fallot (ORPHA:3303, very frequent)
- GATAD2B: Severe intellectual disability-poor language-strabismus-grimacing face-long fingers syndrome (ORPHA:363686, frequent); severe intellectual disability-poor language-strabismus-grimacing face-long fingers syndrome (OMIM:615074)
- GDF1: Tetralogy of Fallot (ORPHA:3303, very frequent)
- GJA5: Tetralogy of Fallot (ORPHA:3303, very frequent)
- GPC3: Simpson-Golabi-Behmel syndrome type 1 (OMIM:312870, 5/6)
- GPC4: Keipert syndrome (ORPHA:2662, very frequent)
- GPR101: Acromegaly (ORPHA:963, very frequent)
- GTF2I: Williams syndrome (ORPHA:904, very frequent)
- GTF2IRD1: Williams syndrome (ORPHA:904, very frequent)
- GTF2IRD2: Williams syndrome (ORPHA:904, very frequent)
- HBA1: Alpha-thalassemia-intellectual disability syndrome linked to chromosome 16 (ORPHA:98791, frequent)
- HBA2: Alpha-thalassemia-intellectual disability syndrome linked to chromosome 16 (ORPHA:98791, frequent)
- HECTD4: neurodevelopmental disorder with seizures, spasticity, and complete or partial agenesis of the corpus callosum (OMIM:620250, 1/7)
- HES7: Autosomal recessive spondylocostal dysostosis (ORPHA:2311, occasional)
- HIVEP2 (HIVEP zinc finger 2): intellectual developmental disorder, autosomal dominant 43 (OMIM:616977, 1/6)
- HOXB1: facial paresis, hereditary congenital, 3 (OMIM:614744, 1/2)
- HRAS: large congenital melanocytic nevus (OMIM:137550)
- IDH1: Metaphyseal chondromatosis with D-2-hydroxyglutaric aciduria (ORPHA:99646, occasional)
- IFIH1 (interferon induced with helicase C domain 1): Singleton-Merten syndrome 1 (OMIM:182250, 7/7)
- IGBP1: corpus callosum, agenesis of, with impaired intellectual development, ocular coloboma, and micrognathia (OMIM:300472, 2/2)
- INPP4A: neurodevelopmental disorder with growth impairment, quadriparesis, and poor or absent speech (OMIM:621354, 1/1)
- JAG1: Alagille syndrome due to a JAG1 point mutation (OMIM:118450, 1/1); tetralogy of fallot (OMIM:187500); Tetralogy of Fallot (ORPHA:3303, very frequent)
- JARID2: developmental delay with variable intellectual disability and dysmorphic facies (OMIM:620098, 4/16)
- KANSL1: Koolen-de Vries syndrome (OMIM:610443, 15/22)
- KCNH1: Zimmermann-Laband syndrome 1 (OMIM:135500, 1/6)
- KCNJ2 (potassium inwardly rectifying channel subfamily J member 2): Andersen-Tawil syndrome (OMIM:170390); Andersen-Tawil syndrome (ORPHA:37553, occasional)
- KCNJ5 (potassium inwardly rectifying channel subfamily J member 5): Andersen-Tawil syndrome (ORPHA:37553, occasional)
- KDM2B: neurodevelopmental disorder with congenital cardiac defects and variable renal and ocular abnormalities (OMIM:621474, 1/8)
- KDM6B: neurodevelopmental disorder with coarse facies and mild distal skeletal abnormalities (OMIM:618505, 1/1)
- KDR: Tetralogy of Fallot (ORPHA:3303, very frequent)
- KIF7: acrocallosal syndrome (OMIM:200990, frequent)
- KRAS: cardiofaciocutaneous syndrome 2 (OMIM:615278)
- LFNG (LFNG O-fucosylpeptide 3-beta-N-acetylglucosaminyltransferase): Autosomal recessive spondylocostal dysostosis (ORPHA:2311, occasional)
- LIMK1: Williams syndrome (ORPHA:904, very frequent)
- LRP2: Donnai-Barrow syndrome (ORPHA:2143, frequent)
- LRP5 (LDL receptor related protein 5): Osteosclerosis-developmental delay-craniosynostosis syndrome (ORPHA:178377, very frequent)
- MADD: neurodevelopmental disorder with dysmorphic facies, impaired speech, and hypotonia (OMIM:619005, 1/9)
- MAN2B1: Alpha-mannosidosis, infantile form (ORPHA:309282, occasional); alpha-mannosidosis (OMIM:248500)
- MAP2K1: Noonan syndrome 1 (OMIM:163950, 34/107)
- MARK2: autosomal dominant intellectual developmental disorder 76 (OMIM:621285, 1/10)
- MBD5: 2q23.1 microdeletion syndrome (ORPHA:228402, frequent); intellectual developmental disorder, autosomal dominant 1 (OMIM:156200)
- MED13L: Developmental delay-facial dysmorphism syndrome due to MED13L deficiency (ORPHA:369891, occasional)
- MEF2C: 5q14.3 microdeletion syndrome (ORPHA:228384, very frequent); neurodevelopmental disorder with hypotonia, stereotypic hand movements, and impaired language (OMIM:613443, 5/6)
- MEG3: Kagami-Ogata syndrome due to maternal 14q32.2 microdeletion (ORPHA:254528, occasional)
- MESP2: Autosomal recessive spondylocostal dysostosis (ORPHA:2311, occasional)
- METTL27: Williams syndrome (ORPHA:904, very frequent)
- MKS1: Joubert syndrome 28 (OMIM:617121, 1/2); Meckel syndrome, type 1 (OMIM:249000, 1/1)
- NAA10 (N-alpha-acetyltransferase 10, NatA catalytic subunit): Ogden syndrome (OMIM:300855, 1/8)
- NALCN: Congenital limbs-face contractures-hypotonia-developmental delay syndrome (ORPHA:562528, occasional)
- NARS1: neurodevelopmental disorder with microcephaly, impaired language, epilepsy, and gait abnormalities (OMIM:619092, 1/8)
- NCF1: Williams syndrome (ORPHA:904, very frequent)
- NF1: 17q11 microdeletion syndrome (ORPHA:97685, occasional)
- NFIA: brain malformations with or without urinary tract defects (OMIM:613735)
- NFIX: Marshall-Smith syndrome (OMIM:602535, 1/2)
- NIPA1: 15q11.2 microdeletion syndrome (ORPHA:261183, occasional)
- NIPA2: 15q11.2 microdeletion syndrome (ORPHA:261183, occasional)
- NKX2-5: tetralogy of fallot (OMIM:187500); Tetralogy of Fallot (ORPHA:3303, very frequent)
- NKX2-6 (NK2 homeobox 6): Tetralogy of Fallot (ORPHA:3303, very frequent)
- NOTCH2 (notch receptor 2): Alagille syndrome due to a NOTCH2 point mutation (OMIM:610205)
- NRAS: Noonan syndrome 6 (OMIM:613224, 1/2); large congenital melanocytic nevus (OMIM:137550)
- NSD1: Sotos syndrome (OMIM:117550, 2/2); Weaver syndrome (ORPHA:3447, very frequent)
- OBSL1 (obscurin like cytoskeletal adaptor 1): 3M syndrome (ORPHA:2616, very frequent)
- ODC1: Global developmental delay-alopecia-macrocephaly-facial dysmorphism-structural brain anomalies syndrome (ORPHA:544488, occasional)
- PAK1: intellectual developmental disorder with macrocephaly, seizures, and speech delay (OMIM:618158)
- PAN2: developmental delay with variable cardiac and renal congenital anomalies and dysmorphic facies (OMIM:621384, 2/6)
- PCGF2: turnpenny-fry syndrome (OMIM:618371)
- PEX3 (peroxisomal biogenesis factor 3): peroxisome biogenesis disorder 10A (Zellweger) (OMIM:614882)
- PIGA (phosphatidylinositol glycan anchor biosynthesis class A): multiple congenital anomalies-hypotonia-seizures syndrome 2 (OMIM:300868, 1/1)
- PIGB: acrofrontofacionasal dysostosis 1 (OMIM:201180)
- PIGN: Fryns syndrome (ORPHA:2059, very frequent)
- PIGU: glycosylphosphatidylinositol biosynthesis defect 21 (OMIM:618590, 1/5)
- PIK3CA: megalencephaly-capillary malformation-polymicrogyria syndrome (OMIM:602501)
- POGZ: intellectual disability-microcephaly-strabismus-behavioral abnormalities syndrome (OMIM:616364, 9/17)
- POLE (DNA polymerase epsilon, catalytic subunit): facial dysmorphism-immunodeficiency-livedo-short stature syndrome (OMIM:615139, 11/14)
- POLR1A: acrofacial dysostosis Cincinnati type (OMIM:616462, 1/1)
- POLR3A: Wiedemann-Rautenstrauch syndrome (ORPHA:3455, very frequent)
- PPM1D (protein phosphatase, Mg2+/Mn2+ dependent 1D): intellectual developmental disorder with gastrointestinal difficulties and high pain threshold (OMIM:617450, 8/12)
- PPP2CA: Houge-Janssens syndrome 3 (OMIM:618354, 2/16)
- PRIM1: primordial dwarfism-immunodeficiency-lipodystrophy syndrome (OMIM:620005, 2/5)
- PRKACB: cardioacrofacial dysplasia 2 (OMIM:619143, 1/4)
- PSMD12: Stankiewicz-Isidor syndrome (OMIM:617516, 2/2)
- PSPH: 3-phosphoserine phosphatase deficiency, infantile/juvenile form (ORPHA:79350, occasional)
- PTBP1: STAD syndrome (OMIM:621495, 18/26)
- PTDSS1: Lenz-Majewski hyperostotic dwarfism (OMIM:151050, 5/5); Lenz-Majewski hyperostotic dysplasia (ORPHA:2658, very frequent)
- PTEN: macrocephaly-autism syndrome (OMIM:605309)
- PTPN11: Noonan syndrome 1 (OMIM:163950, 34/107)
- PYCR1: autosomal recessive cutis laxa type 2B (OMIM:612940, 5/5)
- RAB34: orofaciodigital syndrome 20 (OMIM:620718, 1/4)
- RAI1: Smith-Magenis syndrome (ORPHA:819, very frequent); 17p11.2 microduplication syndrome (ORPHA:1713, frequent); Potocki-Lupski syndrome (OMIM:610883)
- RBM8A: Thrombocytopenia-absent radius syndrome (ORPHA:3320, frequent)
- RECQL4: Baller-Gerold syndrome (ORPHA:1225, occasional)
- RFC2: Williams syndrome (ORPHA:904, very frequent)
- RIPPLY2: Autosomal recessive spondylocostal dysostosis (ORPHA:2311, occasional)
- RLIM: intellectual disability, X-linked 61 (OMIM:300978, 3/3)
- RNF135: Overgrowth-macrocephaly-facial dysmorphism syndrome (ORPHA:137634, very frequent)
- ROBO1: neurooculorenal syndrome (OMIM:620305, 1/1)
- RPL10: X-linked intellectual disability-cerebellar hypoplasia-spondylo-epiphyseal dysplasia syndrome (ORPHA:459070, occasional)
- RTL1: Kagami-Ogata syndrome due to maternal 14q32.2 microdeletion (ORPHA:254528, occasional)
- RUNX2: Cleidocranial dysplasia (ORPHA:1452, occasional)
- RYR3: congenital myopathy 20 (OMIM:620310, 1/2)
- SATB2: chromosome 2q32-q33 deletion syndrome (OMIM:612313, 1/1)
- SCNM1: orofaciodigital syndrome 19 (OMIM:620107, 1/4)
- SETBP1: Schinzel-Giedion syndrome (ORPHA:798, very frequent)
- SH2B1: Proximal 16p11.2 microdeletion syndrome (ORPHA:261197, occasional)
- SH3PXD2B: Frank-Ter Haar syndrome (ORPHA:137834, frequent)
- SHOC2: Noonan syndrome-like disorder with loose anagen hair 1 (OMIM:607721, 7/7)
- SIM1: 6q16 microdeletion syndrome (ORPHA:171829, occasional)
- SIN3A: chromosome 15q24 deletion syndrome (OMIM:613406, 4/11)
- SKIC2: Trichohepatoenteric syndrome (ORPHA:84064, frequent)
- SKIC3: trichohepatoenteric syndrome 1 (OMIM:222470, 12/12); Trichohepatoenteric syndrome (ORPHA:84064, frequent)
- SLC25A24 (solute carrier family 25 member 24): Progeroid syndrome, Petty type (ORPHA:2963, very frequent); Fontaine progeroid syndrome (OMIM:612289, 5/5)
- SLC26A2: Diastrophic dysplasia (ORPHA:628, occasional)
- SLC6A8: creatine transporter deficiency (OMIM:300352)
- SMAD2: congenital heart defects, multiple types, 8, with or without heterotaxy (OMIM:619657, 1/3)
- SPTBN1: developmental delay, impaired speech, and behavioral abnormalities (OMIM:619475, 1/29)
- STEEP1: intellectual developmental disorder, X-linked 107 (OMIM:301013, 2/6)
- STX1A (syntaxin 1A): Williams syndrome (ORPHA:904, very frequent)
- SUZ12: Weaver syndrome (ORPHA:3447, very frequent)
- TAFAZZIN: Barth syndrome (ORPHA:111, frequent); Barth syndrome (OMIM:302060, 1/1)
- TBC1D32: Alsahan-Harris syndrome (OMIM:621307, 1/1)
- TBC1D7 (TBC1 domain family member 7): macrocephaly/megalencephaly syndrome, autosomal recessive (OMIM:248000, 2/2)
- TBCB: neurodevelopmental disorder with behavioral abnormalities and childhood-onset spastic paraplegia (OMIM:621382, 1/8)
- TBCK: hypotonia, infantile, with psychomotor retardation and characteristic facies 3 (OMIM:616900, 2/14); TBCK-related encephalopathy-severe hypotonia-craniofacial dysmorphism syndrome (ORPHA:488632, occasional)
- TBL2: Williams syndrome (ORPHA:904, very frequent)
- TBX1: tetralogy of fallot (OMIM:187500); Tetralogy of Fallot (ORPHA:3303, very frequent)
- TBX6: Autosomal recessive spondylocostal dysostosis (ORPHA:2311, occasional)
- TCEAL1 (transcription elongation factor A like 1): neurodevelopmental disorder with gait disturbance, dysmorphic facies, and behavioral abnormalities, X-linked (OMIM:301094, 5/7)
- TCF12: Non-syndromic bicoronal craniosynostosis (ORPHA:35099, very frequent)
- TCTN2: Meckel syndrome 8 (OMIM:613885, 1/5)
- TENT5A: osteogenesis imperfecta, type 18 (OMIM:617952)
- TET3: Beck-Fahrner syndrome (OMIM:618798)
- TFAP2B: Char syndrome (OMIM:169100)
- THOC2: X-linked intellectual disability-short stature-overweight syndrome (ORPHA:457240, occasional)
- THOC6: THOC6-related developmental delay-microcephaly-facial dysmorphism syndrome (ORPHA:363444, occasional)
- TMEM270: Williams syndrome (ORPHA:904, very frequent)
- TOMM7 (translocase of outer mitochondrial membrane 7): Garg-Mishra progeroid syndrome (OMIM:620601, 1/1)
- TRPM3: neurodevelopmental disorder with hypotonia, dysmorphic facies, and skeletal anomalies, with or without seizures (OMIM:620224, 4/7)
- TTC5 (tetratricopeptide repeat domain 5): neurodevelopmental disorder with cerebral atrophy and variable facial dysmorphism (OMIM:619244, 2/8)
- TUBG1: 15q11.2 microdeletion syndrome (ORPHA:261183, occasional)
- TWIST1: Non-syndromic bicoronal craniosynostosis (ORPHA:35099, very frequent)
- UBAP2L: neurodevelopmental disorder with impaired language, behavioral abnormalities, and dysmorphic facies (OMIM:620494, 6/6)
- UNC13A: intellectual developmental disorder with seizures and dysmorphic facies (OMIM:621457, 1/1)
- UNC80: hypotonia, infantile, with psychomotor retardation and characteristic facies 2 (OMIM:616801)
- VPS37D: Williams syndrome (ORPHA:904, very frequent)
- WAC: DeSanto-Shinawi syndrome due to WAC point mutation (OMIM:616708); Facial dysmorphism-developmental delay-behavioral abnormalities syndrome due to WAC point mutation (ORPHA:466950, occasional)
- WASHC5: Ritscher-Schinzel syndrome 1 (OMIM:220210, 20/20)
- WBP11: vertebral, cardiac, tracheoesophageal, renal, and limb defects (OMIM:619227, 1/11)
- WDR83OS: neurodevelopmental disorder with variable familial hypercholanemia (OMIM:621016, 1/14)
- YY1: Gabriele-de Vries syndrome (ORPHA:506358, very frequent); Gabriele de Vries syndrome (OMIM:617557, 10/10)
- ZBTB20 (zinc finger and BTB domain containing 20): Primrose syndrome (OMIM:259050, 7/8)
- ZFPM2: tetralogy of fallot (OMIM:187500); Tetralogy of Fallot (ORPHA:3303, very frequent)
- ZFX: intellectual developmental disorder, X-linked, syndromic 37 (OMIM:301118, 3/18)
- ZIC1: Non-syndromic bicoronal craniosynostosis (ORPHA:35099, very frequent)
- ZIC2: holoprosencephaly 5 (OMIM:609637, 2/30)
- ZRSR2 (zinc finger CCCH-type, RNA binding motif and serine/arginine rich 2): orofaciodigital syndrome 21 (OMIM:301132, 3/6)

Phenotype: Broad forehead
Width of the forehead or distance between the frontotemporales is more than two standard deviations above the mean (objective); or apparently increased distance between the two sides of the forehead.
Identifier: HP:0000337
Synonyms: Bitemporal widening; Increased bitemporal dimension; Increased bitemporal width; Increased width of the forehead; Intertemporal widening; Wide forehead
Parent terms: is a Abnormal forehead morphology
